Disease: hereditary multiple exostoses
Species: Homo sapiens
Database: Rat Genome Database disease ontology annotations
Description: An exostosis that has material basis in a mutation on the genes EXT1, EXT2 and EXT3 which results in multiple bony spurs throughout a child's growth.
Identifier: DOID:206
Synonyms: Bessel-Hagen disease; diaphyseal aclasis; Familial Exostoses; Familial Exostosis; Hereditary Deforming Chondrodysplasia; Hereditary Deforming Chondrodysplasias
Parent terms: is a autosomal dominant disease; is a exostosis; is a Osteochondromatosis; is a Hereditary Neoplastic Syndromes
Child terms with annotated genes: chondrodysplasia Blomstrand type (2); metachondromatosis (1); Metaphyseal Acroscyphodysplasia (1); Multiple Exostoses Type I (2); Multiple Exostoses Type II (1); Stuve-Wiedemann Syndrome (3); Kniest Like Dysplasia Lethal (1)
Evidence codes: EXP inferred from experiment; IAGP association of genotype and phenotype; ISO sequence orthology; ISS sequence or structural similarity

Genes annotated directly (3):
- EXT2 (exostosin glycosyltransferase 2): EXP from CTD PMID:23439489; IAGP from ClinVar; IAGP from ClinVar PMID:17576681; 2 more
- EXT1 (exostosin glycosyltransferase 1): EXP from CTD PMID:20080592; IAGP from ClinVar; IAGP from ClinVar PMID:10480354; 32 more
- PTPN11 (protein tyrosine phosphatase non-receptor type 11): EXP from CTD PMID:21533187

Further genes annotated to more specific terms (7):
- CEP290 (centrosomal protein 290)
- HSPG2 (heparan sulfate proteoglycan 2)
- IL6ST (interleukin 6 cytokine family signal transducer)
- LIFR (LIF receptor subunit alpha)
- PDE4D (phosphodiesterase 4D)
- PLCB4 (phospholipase C beta 4)
- PTH1R (parathyroid hormone 1 receptor)
